PELI1
Homo sapiens, miEAA, miRTarBase mature

microRNAs (15):
hsa-miR-296-3p, hsa-miR-340-5p, hsa-miR-6845-3p, hsa-miR-4639-3p, hsa-miR-17-5p, hsa-miR-374a-5p, hsa-miR-6794-3p, hsa-miR-548e-5p, hsa-miR-21-5p, hsa-miR-668-3p, hsa-miR-155-5p, hsa-miR-106a-5p, hsa-miR-578, hsa-miR-224-5p, hsa-miR-374b-5p
